Organism: Mus musculus
Source: miEAA, NPInter mature

microRNAs (37):
- mmu-miR-1192
- mmu-miR-141-3p
- mmu-miR-17-3p
- mmu-miR-181a-5p
- mmu-miR-181b-5p
- mmu-miR-181c-5p
- mmu-miR-181d-5p
- mmu-miR-1954
- mmu-miR-1956
- mmu-miR-1958
- mmu-miR-200a-3p
- mmu-miR-20b-3p
- mmu-miR-217-5p
- mmu-miR-297a-3p
- mmu-miR-297b-3p
- mmu-miR-297c-3p
- mmu-miR-324-3p
- mmu-miR-330-3p
- mmu-miR-466a-3p
- mmu-miR-466b-3p
- mmu-miR-466c-3p
- mmu-miR-466d-3p
- mmu-miR-466e-3p
- mmu-miR-467a-3p
- mmu-miR-467b-3p
- mmu-miR-467d-3p
- mmu-miR-467e-3p
- mmu-miR-467g
- mmu-miR-495-3p
- mmu-miR-665-3p
- mmu-miR-666-3p
- mmu-miR-669f-3p
- mmu-miR-669m-3p
- mmu-miR-682
- mmu-miR-7a-1-3p
- mmu-miR-873a-5p
- mmu-miR-9-3p

microRNA set: Cdk17
